Organism: Homo sapiens
Source: miEAA, miRPathDB WikiPathways mature

microRNAs (6):
- hsa-miR-101-3p
- hsa-miR-199a-5p
- hsa-miR-429
- hsa-miR-410-3p
- hsa-miR-145-5p
- hsa-miR-361-5p

microRNA set: MicroRNA for Targeting Cancer Growth and Vascularization in Glioblastoma
